Set: Chromosome 15 trisomy mosaicism
Species: Homo sapiens
Database: Enrichr library Rare Diseases AutoRIF ARCHS4 Predictions
Set type: genes associated with a disease
Resource: https://amp.pharm.mssm.edu/geneshot/

Genes (200):
SEPTIN4, STX1B, ASPNAT, CAMKK2, PSD, MTSS2, STXBP1, PRKCZ, VSNL1, MTURN, MAPK8IP2, KIF3C, PLEKHB1, CLSTN3, OLFM1, PHF24, CHRM1, RAB6B, SPTBN4, PPP2R2C, JPH4, DIRAS2, SNCB, PAQR6, PNMA8B,
KCNJ4, SNAP25, SULT4A1, RP5-1187M17.10, MBP, TMOD2, SYNPR, KCNF1, KCNC3, LYNX1, CAMK2B, SLC22A17, HRH3, ADGRB2, SYT1, MAPT, NDRG4, GALNT17, CAMK2A, NCDN, KCNC2, RIMS3, SLC6A7, APLP1, AQP4,
NGEF, AGAP2, LMTK1, STMN3, ABCA2, KCNJ9, PPP3R1, GABBR1, SLC1A2, PIANP, TMEM59L, MAPK8IP1, HPCA, ATP1A3, ADORA1, DLG4, CHN1, GABRD, HPCAL4, KCNA1, MAP1A, FAM131B, PCDHGC5, ITPK1, SLC8A2,
ATP2B2, SCAMP5, CACNG7, DNAJC6, SV2B, DOCK3, CPLX1, OLFM2, WBP2, BRSK1, ARHGEF4, LGI3, KCNJ10, CALM1, SLC25A23, TMEM151A, ATP2B3, ATP1B2, CA11, THRA, CHD5, PHYHIP, CERS1, SYN1, PEX5L,
FAM163B, GAS7, KCNC1, KIAA0513, TPPP, APBB1, PRRT2, JPH3, FAIM2, SYT11, TMEM151B, CCK, KIF5A, RAB11FIP4, ARNT2, NPTXR, PAK1, SLC17A7, CPLX2, NDRG2, SEPTIN5, SPOCK2, SLC12A5, KCNH3, GABRA1,
PACSIN1, KCNT1, KCNS1, RPH3A, KCNQ2, TUBB4A, HAPLN4, UNC13A, SLC6A17, GPRC5B, TEF, KIF1A, SCD5, ABR, RAB3A, SCN2B, CABP1, NCS1, SNPH, SYNGR1, FGF1, SYP, CPNE6, SEPTIN3, KNDC1,
CLIP3, NRXN2, SV2A, UNC5A, YWHAH, ADAM11, LMTK3, DLGAP3, SYN2, RASGRF1, TMEM235, DIRAS1, ADGRL1, RUNDC3A, NRGN, CASKIN1, CALM3, SNAP91, FBXL16, DTNA, PRKAR1B, CNTNAP1, CADM3, DLGAP1, GDI1,
NAPB, KCNA2, BSN, GRIN1, AK5, SLC6A1, CREG2, FAM168A, TMEM130, CEND1, GNAO1, CADM4, NPTX1, IGSF8, ATP1A2, DNM1, B3GAT1, PDZD4, RAPGEF4, HCN2, EPB41L1, IDS, VAMP2, IQSEC3, ANKRD24
